Organism: Rattus norvegicus
Source: Gene Ontology annotations
Aspect: biological process
Evidence codes: IEA electronic annotation; ISO sequence orthology

Genes annotated directly (8):
- Mir181c (microRNA 181c): acts upstream of, ISO
- Btn2a2 (butyrophilin, subfamily 2, member A2): acts upstream of or within, ISO | involved in, IEA; ISO
- Prnp (prion protein): involved in, IEA; ISO
- Casp3 (caspase 3): acts upstream of or within, ISO
- Ido1 (indoleamine 2,3-dioxygenase 1): acts upstream of or within, ISO
- Rc3h1 (ring finger and CCCH-type domains 1): involved in, IEA; ISO
- Lrrc32 (leucine rich repeat containing 32): acts upstream of or within, ISO
- Crtam (cytotoxic and regulatory T cell molecule): involved in, IEA; ISO

Genes annotated directly: involved in, ISO (8):
Pdcd1lg2, Cd274, Arg1, Lilrb4, Scrib, Prkar1a, Laptm5, Lgals5

GO term: negative regulation of activated T cell proliferation
Any process that stops, prevents or reduces the rate or extent of activated T cell proliferation.
Identifier: GO:0046007
Synonyms: down regulation of activated T cell proliferation; down-regulation of activated T cell proliferation; downregulation of activated T cell proliferation; negative regulation of activated T lymphocyte proliferation; negative regulation of activated T-cell proliferation; negative regulation of activated T-lymphocyte proliferation
Parent terms: is a negative regulation of T cell proliferation; is a regulation of activated T cell proliferation
Regulates: negatively regulates activated T cell proliferation
